Organism: Homo sapiens
Source: CellMarker 2.0
Tissue: Prostate
Condition: Prostate Cancer

Marker genes (7):
- APOE (apolipoprotein E): experiment (PMID 35322584)
- C1QA (complement C1q A chain): experiment (PMID 35322584)
- C1QB (complement C1q B chain): experiment (PMID 35322584)
- CD163 (CD163 molecule): experiment (PMID 33658518)
- HLA‐DR: review (PMID 35075795)
- ITGAM (integrin subunit alpha M): review (PMID 35075795)
- PTPRC (protein tyrosine phosphatase receptor type C): reported as CD45; review (PMID 35075795)

Cell type: Macrophage, Prostate, Prostate Cancer
Cell Ontology: CL:0000235
Papers: Subversion of infiltrating prostate macrophages to a mixed immunosuppressive tumor-associated macrophage phenotype. Clinical and translational medicine 2022 (PMID 35075795) | Inter- and intra-tumor heterogeneity of metastatic prostate cancer determined by digital spatial gene expression profiling. Nature communications 2021 (PMID 33658518) | Single-Cell RNA-seq Reveals a Developmental Hierarchy Super-Imposed Over Subclonal Evolution in the Cellular Ecosystem of Prostate Cancer. Advanced science (Weinheim, Baden-Wurttemberg, Germany) 2022 (PMID 35322584)
